Organism: Homo sapiens
Source: Gene Ontology annotations
Aspect: biological process
Evidence codes: IDA direct assay; IMP mutant phenotype

Genes annotated directly (3):
- CDK9 (cyclin dependent kinase 9): involved in, IDA PMID:12942536
- KIF25 (kinesin family member 25): involved in, IDA PMID:28263957
- TLK2 (tousled like kinase 2): involved in, IMP PMID:29955062

Further genes annotated to more specific terms (25):
DCTN1, DCTN2, DYNC1H1, NUDC, LMNB2, SUN1, DOCK7, TACC1, ACTR1B, HOOK3, TACC3, PCM1, SYNE1, CLMN, TACC2, LMNA, SUN2, SIRT1, SYNE3, PAFAH1B1, SYNE2, ACTR1A, LMNB1, TMEM201, NHERF1

GO term: nucleus localization
Any process in which the nucleus is transported to, and/or maintained in, a specific location within the cell.
Identifier: GO:0051647
Synonyms: cell nucleus localization; establishment and maintenance of nucleus localization; localization of nucleus; nucleus localisation
Parent terms: is a organelle localization
Child terms with annotated genes: nuclear migration (24); maintenance of nucleus location (1)
